GO term: phosphatidate phosphatase activity
Species: Arabidopsis thaliana
Database: Gene Ontology annotations
Description: Catalysis of the reaction: a 1,2-diacylglycerol 3-phosphate + H2O = a 1,2-diacyl-sn-glycerol + phosphate.
Identifier: GO:0008195
Synonyms: phosphatidate phosphohydrolase activity
Parent terms: is a lipid phosphatase activity
Aspect: molecular function
Evidence codes: IBA biological aspect of ancestor; IDA direct assay; IEA electronic annotation; ISS sequence or structural similarity

Genes annotated directly (9):
- LPP2 (lipid phosphate phosphatase 2): enables, IDA PMID:11278556; IBA; IEA
- LPP3 (lipid phosphate phosphatase 3): enables, IBA; IEA; ISS PMID:11278556
- LPP4 (Phosphatidic acid phosphatase (PAP2) family protein): enables, IBA; IEA
- LPPepsilon1 (Phosphatidic acid phosphatase (PAP2) family protein): enables, IDA PMID:17652095; IBA
- LPPepsilon2 (Phosphatidic acid phosphatase (PAP2) family protein): enables, IDA PMID:17652095; IBA
- LPPgamma (Phosphatidic acid phosphatase (PAP2) family protein): enables, IDA PMID:17652095; IBA
- PAH1 (Lipin family protein): enables, IEA; IBA
- PAH2 (phosphatidic acid phosphohydrolase 2): enables, IEA; IBA
- PAP1: enables, IDA PMID:11278556; IBA; IEA
